# histone H4 acetylation (GO:0043967)

Organism: Drosophila melanogaster
Source: FlyEnrichr library GO Biological Process GeneRIF Predicted zscore
Set type: genes predicted for the term from their co-expression with genes already linked to it

Genes (53):
- Ranbp21 (Ranbp21)
- mus101 (mutagen-sensitive 101)
- srl (spargel)
- Girdin (girdin)
- yem (yemanuclein)
- Ino80 (INO80 complex subunit)
- BRWD3 (BRWD3)
- E(bx) (Enhancer of bithorax)
- Nup153 (Nucleoporin 153kD)
- Su(z)12 (Su(z)12)
- enok (enoki mushroom)
- Bub1 (Bub1 kinase)
- rig (rigor mortis)
- Mgtor (Megator)
- hop (hopscotch)
- mld (molting defective)
- woc (without children)
- Rok (Rho kinase)
- mu2 (mutator 2)
- Polr2A (RNA polymerase II subunit A)
- Spc105R (Spc105-related)
- rin (rasputin)
- Capr (Caprin)
- asp (abnormal spindle)
- nito (spenito)
- fs(1)h (female sterile (1) homeotic)
- dom (domino)
- Bap170 (Brahma associated protein 170kD)
- jumu (jumeau)
- Mi-2 (Mi-2)
- Dcr-1 (Dicer-1)
- Cenp-C (Centromeric protein-C)
- Blm (Bloom syndrome helicase)
- Pcl (Polycomblike)
- rno (rhinoceros)
- ADD1 (ADD domain-containing protein 1)
- pds5 (precocious dissociation of sisters 5)
- chif (chiffon)
- Sas-4 (Spindle assembly abnormal 4)
- hang (hangover)
- H (Hairless)
- Set8 (SET domain containing 8)
- dx (deltex)
- POSH (Plenty of SH3s)
- bin3 (bicoid-interacting protein 3)
- Nup154 (Nucleoporin 154kD)
- Tlk (Tousled-like kinase)
- Sym (Symplekin)
- slpr (slipper)
- osa (osa)
- Nup358 (Nucleoporin 358kD)
- cnk (connector enhancer of ksr)
- east (enhanced adult sensory threshold)
